# congenital myasthenic syndrome 14

Organism: Homo sapiens
Source: Rat Genome Database disease ontology annotations
Evidence codes: IAGP association of genotype and phenotype

A congenital myasthenic syndrome characterized by autosomal recessive inheritance of slowly progressive development of limb-girdle muscle weakness with onset in early childhood that has material basis in homozygous mutation in the ALG2 gene on chromosome 9q22.

Genes annotated directly (1):
- ALG2 (ALG2 alpha-1,3/1,6-mannosyltransferase): IAGP from ClinVar; IAGP from OMIM; IAGP from ClinVar PMID:12684507; 2 more

Identifier: DOID:0110669
Synonyms: CMS14; CMSTA3; congenital myasthenic syndrome 14, with tubular aggregates; congenital myasthenic syndrome with tubular aggregates 3
Parent terms: is a autosomal recessive disease; is a congenital myasthenic syndrome
